# glucosaminyl-phosphatidylinositol O-acyltransferase activity

Organism: Mus musculus
Source: Gene Ontology annotations
Aspect: molecular function
Evidence codes: IBA biological aspect of ancestor; IEA electronic annotation; ISO sequence orthology; ISS sequence or structural similarity

Catalysis of the reaction: 6-(alpha-D-glucosaminyl)-1-(1,2-diacyl-sn-glycero-3-phospho)-1D-myo-inositol + fatty acyl-CoA = 2-acyl-6-(alpha-D-glucosaminyl)-1-(1,2-diacyl-sn-glycero-3-phospho)-1D-myo-inositol + CoA.

Genes annotated directly (1):
- Pigw (phosphatidylinositol glycan anchor biosynthesis, class W): enables, ISS; IBA; ISO; IEA

Identifier: GO:0032216
Synonyms: glucosaminyl-phosphotidylinositol O-acyltransferase activity
Parent terms: is a acyltransferase activity, transferring groups other than amino-acyl groups
